rno-miR-344b-3p
Rattus norvegicus, miRDB v6.0

Method: targets predicted by MirTarget, scored from 50 to 100; a score above 80 is most likely real

Predicted targets, score 80 to 90 (27):
Atg10, Carf, Ccnl1, Cyth3, Dusp1, Ebag9, Entpd1, Fam217a, Jrkl, Lnx2, Mphosph6, Ngf, Pdgfra, Phf3, Polr2m, Ppig, Ppil4, Ppp1r14c, Rnf145, Rwdd4, Shprh, Slc38a6, Stag1, Tmem229a, Ubxn6,
Vma12, Yipf4

Predicted targets, score 90 to 100 (8):
Zfand6, Pof1b, Sim1, Cap1, Slc5a7, Asz1, Neurod1, Phc3
